Organism: Rattus norvegicus
Source: Rat Genome Database, Mammalian Phenotype annotations

Genes whose perturbation gives this phenotype (1):
- Abcc8 (ATP binding cassette subfamily C member 8): PMID:30616503

Phenotype: increased liver glycogen level
greater than the normal concentration of a readily converted carbohydrate reserve in liver
Identifier: MP:0010400
Synonyms: increased hepatic glycogen level
Parent terms: is a increased glycogen level; is a abnormal liver glycogen level
